Organism: Macaca mulatta
Source: Gene Ontology annotations
Aspect: biological process
Evidence codes: IEA electronic annotation

Genes annotated directly (1):
- VCP (valosin containing protein): involved in, IEA

GO term: flavin adenine dinucleotide catabolic process
The chemical reactions and pathways resulting in the breakdown of flavin adenine dinucleotide, which acts as a coenzyme or prosthetic group of various flavoprotein oxidoreductase enzymes.
Identifier: GO:0072389
Synonyms: FAD or FADH2 catabolic process; flavin adenine dinucleotide breakdown; flavin adenine dinucleotide catabolism; flavin adenine dinucleotide degradation
Parent terms: is a nucleotide catabolic process; is a flavin-containing compound catabolic process; is a flavin adenine dinucleotide metabolic process
